Organism: Homo sapiens
Source: ChEA3 tissue library, endocrine glands
Content: genes co-expressed with the factor in samples of this tissue

Co-expressed genes (300):
ZNF664, ARF3, DENND1C, H1-0, ATP5PBP5, GREM2, GATA3, CLIC6, PVALB, LRP10, PCDHAC2, PCDHAC1, MSX2, VMO1, CASR, SLC7A8, BCL2L2, N4BP3, PPM1H, SYK, PAX1, GCNT1, MAP7, RAPGEF5, GLTPD2,
PTPN23, PACS1, CBX7, CHRNA4, TINF2, KIF13B, DCAF12L2, IPMK, COBL, TJP2, SMKR1, TM4SF5, RAB17, SEPTIN5, BSPRY, AF186192.5, RNF217, DMTN, ACVR1B, ARHGAP44, TOM1L1, FOXL2, MYO1D, SGK1, MYO5A,
ANXA7, DSG2, ADAM23, PHC1P1, NUCB1, CRACD, BX842568.2, CYB561, SGPP2, RTN1, PCDHA13, CADM4, EPHA7, FAM107B, BX842568.1, ATP9A, CYP39A1, TDRKH, PTN, CD109, UPK3A, RP5-1187M17.10, ENPEP, TNK1, ANKRD34B,
MAFB, EPN3, GMIP, OSGIN2, RAB11FIP5, FBLN1, EEIG1, RIBC2, CXCL16, PLCL1, ENTREP2, CTD-2331H12.5, SLC17A5, KL, DHRS7, MAGEE1, LRRC61, PRSS22, SIX1, HSFX1, MICOS10-NBL1, PLA1A, FGF19, NUCB2, TNFSF10,
MLLT6, ARHGEF37, ATP6AP2, PLAT, TBC1D1, YPEL2, CRB3, DSC2, DDR1, DCTN1, CGN, SYCP2L, SLC25A23, ACSL3, LYNX1, EMX1, PDE4A, GRIK5, CLIP1, KCNJ16, NCKIPSD, MGAT4A, MBP, ODAD4, RTKN,
ACTR1B, RCBTB1, CDC50B, ZC3H7B, CISD1, RAB19, RAB5B, NLRP5, GCM2, RCAN1, ESRRG, RAB15, TPSP2, RAB6B, ST14, MYO6, MT-ATP8, CD9, ABCA3, MORN5, PLP1, DNAH11, PTMS, VN1R107P, ALOX12B,
KANSL1L, PEX5, ADGRG2, PLEKHB1, CFAP95, PIK3C2G, SPOCK3, IRX3, ETS2, PRLR, ZBTB4, HCAR1, CD59, CCDC86, CSRP1, RLN1, FAAH2, SCAMP5, EIF4E3, EIF2AK1, DMRT2, CHD3, EFNB3, HCG4P3, HMGA1P8,
STK38L, FRMPD4, SLC12A4, MLLT1, GAA, CITED2, RNF180, TBX1, NPM2, HSPB8, TMEM72, ZBED10P, KLF17P2, SLC4A2, GPR160, CHDH, ID2, KRTCAP3, ELOVL2, SLC36A1, NDRG1, ROR2, CDS1, LLGL2, EPB41L3,
FBP1, AC006994.3, ITGAV, RP1-128M12.3, ZMYND11, LGI2, FA2H, PPP1R26, PKP3, OTUD1, FBXW4, RALB, EZR, EFCAB14, SLC7A7, ZBTB45P2, ARHGEF35, EPOP, AC006449.1, AC006449.2, ESPN, FMN2, HMGXB3, DENR, B4GALNT3,
RAB6D, GPRIN2, PPY, RXRA, FILIP1L, CLTRN, DIRAS1, PALLD, TIGD4, SPINT1, PGM5P4, CD4, B4GALNT4, FAM25C, SHTN1, PLA2G4A, SPATA17, SPTB, MPP2, TC2N, CAPG, GIGYF2, TNFRSF18, SOWAHB, KIF1C,
PLA2G3, C10orf71, CNNM3, HMCES, GPR162, ERP29, CRIM1, PRR18, PDLIM1, ILDR1, ACTN4, SLAIN1, PGCKA1, TTC22, XXBAC-BPG248L24.10, RP11-1223D19.5, ARL6, NPY4R2, RGP1, EPGN, RP11-407N17.3, IQCE, EYA2, NMNAT3, ATP7B,
LOC102723475, KCNJ13, ZBTB22, LRRFIP1, S100A11, DOP1B, SLC9A2, OSTF1, NFIC, ABCG4, ZDHHC23, MTARC2, AKR1C3, SV2A, MCC, RAB6C, HABP4, COL26A1, HOOK1, TJP3, CA11, ZMYND15, SUN1, NAP1L2, PRKCG

Transcription factor: DMRT3 (doublesex and mab-3 related transcription factor 3)
